# RK-582

Organism: Homo sapiens
Source: Probes & Drugs

Targets (5):
- TNKS2 (tankyrase 2): biochemical pActivity 7.41
- PARP1 (poly(ADP-ribose) polymerase 1): biochemical pActivity 4.74
- PARP10 (poly(ADP-ribose) polymerase family member 10): biochemical pActivity 5.09
- TNKS (tankyrase): biochemical pActivity 7.44
- PARP2 (poly(ADP-ribose) polymerase 2): biochemical pActivity 5.91; cellular pActivity 5.91
